g2
Caenorhabditis elegans, Alliance of Genome Resources curated wild-type expression

Pharyngeal gland cell 2.

Identifier: WBbt:0003710
Parent terms: is a pharyngeal gland cell; part of terminal bulb
Child terms with annotated genes: g2R (24); g2L (24)

Genes expressed here (3):
- chs-2 (Chitin synthase chs-2;chitin synthase): (Nematoda Life Stage, in situ reporter) PMID:11589574
- kpc-1 (Furin-like protease kpc-1): (Nematoda Life Stage, in situ reporter) PMID:23932402
- pezo-1 (Piezo-type mechanosensitive ion channel component 1): (Nematoda Life Stage, in situ reporter) PMID:35100363

Further genes annotated to more specific terms (24):
- unc-7 (Innexin;Innexin unc-7)
- Y8A9A.2 (Flo11 domain-containing protein)
- phat-3 (ShKT domain-containing protein)
- nas-12 (Zinc metalloproteinase nas-12)
- phat-1 (ShKT domain-containing protein)
- inx-7 (Innexin;Innexin-7)
- Y76B12C.3 (Selenoprotein F;Selenoprotein F/M domain-containing protein)
- inx-3 (Innexin-3)
- hlh-2 (Helix-loop-helix protein hlh-2)
- nlr-1 (Neurexin like receptor 1)
- gly-15 (Beta-1,3-galactosyl-O-glycosyl-glycoprotein beta-1,6-N-acetylglucosaminyltransferase 3)
- wrt-3 (Warthog protein 3)
- inx-9 (Innexin)
- srlf-30 (SXP/RAL-2 family protein Ani s 5-like cation-binding domain-containing protein)
- lys-8 (LYSozyme)
- Y110A2AL.2 (CC domain-containing protein)
- B0280.7 (uncharacterized protein)
- scl-3 (SCP domain-containing protein)
- F15D4.5 (CCHC-type domain-containing protein)
- T05B4.13 (ShKT domain-containing protein)
- inx-11 (Innexin;Innexin-11)
- phat-6 (PHAryngeal gland Toxin-related)
- phat-2 (ShKT domain-containing protein)
- phat-4 (ShKT domain-containing protein)
